Organism: Drosophila melanogaster
Source: Gene Ontology annotations
Aspect: biological process
Evidence codes: IBA biological aspect of ancestor

Genes annotated directly (2):
- Rrp42 (Rrp42): involved in, IBA
- Rrp45 (Rrp45): involved in, IBA

GO term: U1 snRNA 3'-end processing
Any process involved in forming the mature 3' end of a U1 snRNA molecule.
Identifier: GO:0034473
Synonyms: U1 snRNA 3' end processing
Parent terms: is a snRNA 3'-end processing
